Organism: Homo sapiens
Source: miEAA, miRTarBase mature

microRNAs (1):
hsa-miR-331-3p

microRNA set: POLR2M
